# TFDP2 (transcription factor Dp-2)

Organism: Homo sapiens
Source: ChEA3, ARCHS4 co-expression library
Content: the 300 genes whose expression follows the factor's most closely across public RNA-seq samples

Co-expressed genes (300):
CD1E, CD1B, TRBV6-6, MSI2, RAG1, ZNF431, ZNF445, ZBTB8A, ZNF26, E2F2, CA5A, LEF1, HMGB2, ZNF793, SLC35E3, S100A11, MPV17L, CEP43, SCAND2P, MYB, ZNF8, ZBTB8B, WDR1, FAM221A, ZNF891,
TRIM72, SPN, ZNF738, TCF7, USP49, CDK6, SDF4, MINK1, RPS6KA5, HNRNPA1P54, RHOC, RAB1B, ZNF850, ZNF506, TPD52L2, HNRNPA1, TTC28, GEMIN6, ORC4, GRINA, RAB5C, PLD5, BCL7A, HMGB1, SEC61A1,
METTL21A, SPC25, NUCB1, ZNF556, PCLAF, LAMP1, ZNF713, P4HB, ZNF70, SHOX, RAG2, GRN, NDUFV3, METTL2B, SIRPA, MDM4, TFE3, HERC2P8, HERC2P5, RNFT2, ARF1, PLCXD1, TSLIG3C, CAPN2, SOX2,
LRRC57, BTBD7P1, CAPZB, RILPL1, ACBD7, RPAIN, NIBAN2, ZC3H8, SURF4, GNB2, USP8, ZNF554, TMPO, NPTN, ZBTB7B, TCEANC2, LRP10, PSPN, GJC1, BCAP31, FAM227A, TMSB15A, RBM22P2, ACTN1, PXN,
CDC50A, ANXA5, RAB35, ADAMTSL3, ZYX, ZNF273, ASB3, NSD2, SNRPD1, RHD, MGAT4B, TMED9, ATAD5, TRAV1-1, SCAI, CNKSR3, MGAT1, PCDHB1, PPP1R9B, TMEM266, SLC9A4, PKD1L2, ZNF320, PNPLA6, NOMO2,
HEXB, RAB7A, PEX26, UBXN2A, PGBD4, RPN1, SBNO2, RPL34, WTIP, WDPCP, ARID1A, KDELR2, NOL9, SQSTM1, TMEM212, ZNF562, PPIB, FBXL20, IL13RA1, GTF2IRD2, AGO3, H3-3A, C2CD3, PLP2, TAGLN2,
XPNPEP3, CCDC122, ARPC4, MVP, RER1, ADAMTS17, SKA1, PVR, AP4S1, FZD3, CNTRL, NMNAT1, CHEK1, PKM, UHRF1, MAPKAPK5, KLHL23, NPFFR1, FLII, KRT43P, CLPTM1, ZNF37BP, KNOP1, TLCD2, OR56A5,
LASP1, DHFR, RNH1, POU2F1, ZNF100, ANXA11, VASP, RPL3P6, MYO1C, PHIP, MYOF, CYSLTR1, PCDHA4, COPG1, SUZ12P1, NOTCH1, XRCC2, ADAM9, NEDD4, ELOVL1, MMS22L, MYH9, RPAP2, PSAP, DNMT3A,
ZNF587, FLOT1, DMAC2L, TRIM41, ZNF726, GK5, CAPNS1, NRDE2, SLC2A4, SQOR, S100A10, ABRAXAS1, CNTLN, APH1A, HLA-A, CLTB, XKR9, PTMA, TFAP4, ISY1-RAB43, BPTF, ZNF519, EFHD2, ZNF557, GDPGP1,
GLB1L3, TMEM182, CORO1B, HCAR1, OGFR, ST3GAL2, LINC02210, RPP14, ATP6V0A2, AP1M1, SFPQ, INTU, CEP41, POLE, PLXNB2, CTSA, ECE1, ZNF785, LYRM4, CNR2, LMAN2, MPHOSPH9, TMBIM1, KIR3DX1, UBE2Z,
IMPDH1, GABPB2, ZNF383, KIAA1328, SLC16A3, CTSZ, ITGB1, PCDHA5, RBM28, ORC6, MSH5, MYDGF, RPS6KA4, ATP1A1, FBXO48, PLEKHG1, ZNF107, TNFRSF12A, SRXN1, AP2M1, ZNF382, LRCH3, RCN2, MRPS17P1, KIF15,
PHACTR4, DCAF16, UNC93B1, LMOD3, OPA3, OR7E94P, PCDHGA6, ZDHHC5, CCT6B, DNAJC5, TSSC2, ARAP1, TNRC6B, FURIN, PGAP6, CANT1, FSIP2, POLR2J3, IQGAP1, NAPA, EHD1, YIPF4, TAX1BP3, TRIM73, EBPL
